LIM domain kinase-2 (LIMK-2)
Therapeutic Target Database, literature-reported target

Gene: LIMK2
Synonyms: LIMK-2; LIM domain kinase 2
Class: Kinase
EC number: EC 2.7.11.1
Function: Displays serine/threonine-specific phosphorylation of myelin basic protein and histone (MBP) in vitro.

Drugs by highest clinical status
Investigative: PMID19831390C22m (inhibitor); PMID19831390C14 (inhibitor); PMID22902653C30 (inhibitor); PMID22902653C31 (inhibitor); PMID22902653C35 (inhibitor)
